Gene set: BV173
Species: Homo sapiens
Database: Harmonizome dataset CCLE Cell Line Gene Expression Profiles
Set type: cell line
Association: gene-cell line associations by differential expression of gene across cell lines
Measurement: gene expression by microarray

High expression (980):
MYLK3, PTTG2, GOLGA7, LPAR6, CRACR2A, SBF2, TBXA2R, ZNF473CR, GBP4, LCN8, FNBP4, UBR5, ADAT2, DENND3, PARP16, DISC1, LRP5L, LOC155060, BBC3, LEMD3, TICRR, IKBKB, HSF1, RBM22, MED30,
DDB2, NAA25, EZH1, SNRPA, CRADD, UNKL, MCM4, RBM15, PIDD1, RAD52, EIF3H, ATAD5, TAF5L, DOT1L, ZKSCAN8, CEP152, CLK1, TMEM68, ZNF696, SNX2, SOCS2, CPSF1, ARHGAP19, UHRF2, MRPS25,
KCNK9, AFG2A, H4C7, SPACDR, TTBK2, ZC4H2, PXT1, ATXN2L, CDT1, NME8, CNBP, MKRN1, CPXM1, PLD6, LINC00427, COPS5, TONSL, GTPBP1, SLC25A32, PRKDC, ENAM, ELK4, ABCB7, UBE2W, UTP23,
RPL8, RBM5, RIF1, DCTN4, DAGLB, CELF1, DCAF17, PIK3CD, NOAZFP, DIP2A, ABHD18, NTPCR, RPL31, HLX, ZUP1, SESN1, PIF1, SCRIB, IRAG2, CCDC174, NELFA, LOC100506526, SNORA72, SYNE3, NDUFB4,
TCERG1, GAB1, SCARF1, KAT6A, LRIG2, CKAP5, CLK3, SPIDR, GPR78, YTHDF3, OR51I2, PAXBP1, ZBTB48, ARFGEF1, APBB3, ARID5B, FBXW4P1, LRRC8C, SNHG7, LETMD1, TTC7A, SNX5, VPREB3, SETD5, HPS4,
PDE7A, SPINDOC, OGA, STARD9, ZNF496, HOOK3, FOXJ3, AP3M2, EEF1D, LOC100130964, FBRSL1, AGO2, ZNF33A, RPA4, ZFYVE9, DDX31, GNB1L, TARBP1, ZNF785, KCNN2, BTN3A1, C8orf33, ZNF692, RANBP9, TAF1,
COQ8A, NEURL1B, MDM4, EIF3E, KRTAP9-3, KLHL17, CCNB1IP1, ZGRF1, ANKRD13D, GPCPD1, CAMLG, SAXO4, HNRNPU, FLT4, TCF3, ANKZF1, PHTF2, SETDB1, TFEC, UBE2V2, ZDHHC8, CREBRF, CHIC1, ZNF34, TAS2R5,
KLRF1, R3HCC1L, PXK, RMP64, ZNF143, SLC39A12, GABRA4, MAN2C1, DPY19L4, KNTC1, PAN2, HAUS4, CNOT8, NOP53, SUGP2, TERF1, LINC02878, GRK2, XYLT1, MTHFD1L, ATAD2, TBC1D31, PEX2, DYRK3, NLRP9,
ZFAND1, GNL3, GH1, PRPF39, FNTA, KIF2C, EIF4EBP1, NEMP1, RNF169, REXO6P, MLLT10, MACROD1, SRGAP2, RB1CC1, CDADC1, DPF2, NOD1, NKD2, DTL, VCPKMT, RHPN1, DGKD, FAM193B, HLA-E, C22orf39,
LUC7L, C8orf44, WWC3, IMPDH2, TBC1D15, ARRDC2, NRAP, RBM12B, AKAP8L, UPF1, TCP11L2, CHD1, OTUD6B, SPAG11B, MYO18B, TMEM235, SSH2, NFXL1, RPAIN, ARMC8, NGLY1, NSD3, DENND1B, HDIP1, DCP2,
GCFC2, CSNK1E, PTDSS1, LOC100507316, MATK, AURKB, GDI2, DPH7, LMBR1L, LOC648691, TTC39C, RUNX1, CCNL1, TEX29, LENG8, AOC2, PLPBP, NUP43, CSPP1, ORC1, NR2C2, RBM33, CCDC93, SNHG29, CLDN17,
ZNF548, BRF2, ZFYVE27, TRAF3IP2, DNA2, GID4, IKZF5, ZNF74, QARS, MMP11, ARMC1, RMND5A, TBX21, EIF3L, MTF2, CCNT2, POLH, NACA4P, NACA2, CCDC62, DHX15, IKZF2, BUB1B, ABCD4, CCDC28A,
PDS5A, CELF2, SARS1, AIRE, DAOA, CISH, TBC1D22B, CCAR1, DDO, DGAT1, LOC100506548, BANK1, NOB1, POLR2A, PRPF38B, GPATCH1, HNRNPCL1, MZT1, SMARCD2, ABRAXAS1, ZNF527, IGLL1, CLEC2B, ATF7IP2, CD300LG,
KCNA5, CDK18, KCNK12, SNRNP48, ATP2A1, CORO7, MDC1, RECQL4, LOC100129617, INTS8, KMT5A, GPR61, ZNF273, SGSM3, BRD1, VPS28, CIRSR, NUMA1, SRMS, RCOR3, SEC24B, LARP1B, GRK1, CHCHD7, THAP3,
SLC17A9, MYO1H, RFC1, RBM34, REXO1, CEP57, RIC1, ATF6B, EAF1, WDR37, COX18, ARHGEF7, DDX50, ZMYND12, CCNG1, BRWD1, LOC339685, N4BP2L1, PARP10, NKTR, ATP1A3, PPP4R3A, SNRPE, SCML2, NCOR1,
MRPS5, RFXAP, SLC2A11, LOC100130503, NPRL2, HDAC5, NEK2, IMPA1, RSL1D1, ZMAT3, BORA, STAG2, LPCAT4, ATXN7L2, NECAP2, TNFRSF1B, DAZAP1, CASC3, PCGEM1, TRIM22, LRRC14, DDX11, ZCCHC7, ZC3H3, AP4B1,
PLEKHG7, LAT2, PTP4A3, NIBAN3, RELT, TRAF2, RPL3, TRIM65, POU2F1, LINC02210, DEAF1, RC3H1, CLK4, AK2, TPD52, CRAMP1, AHSA2P, NRN1, CCDC15, TXNDC12, POLR1D, PNN, MAN2A2, TRAPPC9, GPATCH2L,
TMCO6, CIAO3, EIF4ENIF1, DDHD2, CSH1, SLC25A42, ATF2, EIF3D, RAB11FIP3, C1orf35, SNHG1, TSPOAP1, ATM, PARP1, HMX2, RASSF1, ZNF343, FUT7, GAB2, EPB41L4A-AS1, KLHL15, OR8G1, OR1I1, H3C7, SLFN13,
IGBP1, YARS1, DARS1, CHD7, AFDN, OVGP1, AEN, NR3C1, DEFB123, DNAJC4, PIKFYVE, DCUN1D5, STH, LOC100130691, SSBP2, ZRANB2, RRN3P3, SCARNA17, BTN2A1, FNIP1, KLHL24, ACAP1, PITPNM2, TOP2B, PANK4,
EBF1, NONO, RHEBL1, FHIT, MAP2K7, LOC100130815, MAPK8IP3, MIIP, GPR63, TEC, MEAF6, FAM209B, SRSF4, TRAF6, SCNN1D, AGPAT4-IT1, DMRTC2, FAM76B, NRF1, DPY19L1P1, PNRC2, SNORA25, EPCIP, SFSWAP, SNHG15,
LRRC70, RAD51AP1, OR52A1, TAGAP, LTB4R2, AGER, DNMT3A, ZNF766, RTL10, VWCE, HMHB1, OXR1, KLC4, ZRSR2, KDM7A, C1QTNF12, TSPYL6, ATP6AP1L, MBD3L1, CDCA7, LIG1, DDX55, DCAF8, WHAMM, TAPT1,
SUN5, RAD18, ZNF451, TGS1, H1-5, NUDCD1, RICTOR, CENPC, ZNF252P-AS1, MPIG6B, RFPL3S, CC2D1A, NANP, PABPC1L2B, TOMM20, MTERF3, MDM2, AKAP10, C11orf42, STK38, CNTROB, AMT, HCG27, ACVR2B, ZBTB10,
SASS6, UPF2, SLC4A7, CARMIL2, MANBA, MEF2D, ANGEL2, POLDIP3, EEF1AKMT3, MED23, NLRC5, CTNNBL1, CLPX, DIAPH2, FBXL6, AVL9, UBE2R2, PPM1F, ZNF282, MYSM1, CHRNE, ELFN1, BUB3, EBLN2, WDHD1,
NFRKB, CHAT, NSMAF, TNFAIP3, ZNF678, TAB1, ZBTB44, APOL4, MAP2K5, WAC, H3C3, SEC31B, NUFIP2, POLB, TMEM154, ARIH1, ADAD1, SF3A1, FAM193A, LOC100129104, DERL3, DCK, S100PBP, INPP5D, PRELID3A,
DSCC1, PPTC7, SARNP, TENT2, ARHGAP11A, PRKAG3, NFX1, KCNJ13, MRTFA, TTC13, HDGF, LIG3, PAN3, MRE11, POLG2, CLEC4A, METTL14, HMGN5, EEF2K, NAA16, PABPC3, ZMYM2, MZT2A, UIMC1, PIAS1,
SRRM1, IGHMBP2, SENP7, SP1, HTR3C, KIF15, ATG16L2, MAP1S, NIPSNAP3B, SYCE2, CUL9, FBXO11, SLF1, BTF3, CAMK2G, GIMAP4, SNHG10, LOC100507468, SAFB2, MYH13, PI4K2B, GIMAP1, LOC100128374, NUDT21, RBM25,
LOC100505718, SLC25A25, PAK1, MIS18BP1, MASP2, ZCCHC18, HCG26, FGF6, WDR48, PAX5, RNF138, ZNF7, LINC01599, ZNF519, TCOF1, NUP50, LOC100507443, TMEM256, ERGIC1, KANSL3, TIAL1, JCHAIN, RPL11, CHTF18, TRPC7,
CFAP97, PHF21A, PLK3, ASCL3, WDR62, ANKRA2, ZNF182, FBXO41, RPL13, SNHG32, SPPL2B, NTAQ1, ELP2, LINC02961, SERBP1, PRKAB1, ZNF479, NFYA, INPPL1, RAG1, KIF14, ARGLU1, ANGEL1, TEKT1, ADAM18,
OXA1L, SBF1, FBXO31, EIPR1, RPS20, KLHL40, GRAMD1A, GARIN5B, PARP15, DNTT, RPS6, NEIL1, LYPLA1, YPEL1, PIK3CA, OSCAR, PCCB, TCEA2, FYTTD1, P2RY4, GRINA, STX3, CBX4, HSD17B11, VDAC3,
CALHM4, NBN, RABEP2, SNAPC3, CBR4, KLHL28, LCORL, SLC25A53, PGBD1, LENEP, PABIR3, ACSS1, FCHO1, XPOT, RAD54L2, ATP1B4, VPREB1, LDB3, NUCKS1, ASH2L, FANCA, USPL1, DGKH, BMP2K, EIF2S2,
ZNF337, SF3A2, TTTY11, PDLIM1, PPIP5K1, POLK, STK26, HEATR9, CYP2R1, MSL1, CRKL, ARID4B, VCPIP1, PACC1, CPNE7, RXRB, RAD21, LCN10, HJURP, OR8D1, ZNF16, ZNF420, PYGM, PPM1D, TAF1A,
LOC90834, PCNP, FGF17, LINC01587, CEP44, AFF3, FIP1L1, CASP14, ZHX2, LINC00523, RBPJ, SYF2, FLT3, MIEF1, SNHG6, NNT, IFITM2, LINC00515, CARINH, ANKLE2, ZC3H7A, RUSF1, ZNF217, C16orf95, DNAH1,
YY1AP1, SNX32, OPN1SW, MYRF-AS1, HP1BP3, RNF208, GMFG, ZNF266, PLEKHH3, SNX16, ZCCHC13, TOP1MT, AMBRA1, TMEM167B, TERT, PPP1R18, HNRNPA3, IGHV3-7, ZNF90, PGGHG, MAST3, EEF1A1, BAG4, OR2B3, HECA,
CATSPER2, OR8B2, KYAT3, PHF11, RSBN1, WNT1, CALCOCO2, AVPR1A, DGKE, TRPV1, TNRC6B, DCTD, MMS19, KATNBL1, SUCLG2, DEFA5, CD19, CUTC, NCAPG, ZNF566, KARS1, PTGER4, CSTL1, ATP5MC2, HORMAD2,
ARHGAP45, LARS1, AZIN1, STX16, PIGL, DPEP2, RRM2B, DOC2A, CCDC163, EDEM1, CFAP45, GNG7, ZNF22-AS1, NFKBIL1, GPR34, CERS6, OR7D2, FCAR, NTN3, ZFTA, ZNF317, PRR11, PIM1, FAM53B, PTCD3,
ZSCAN1, ZNF529, EIF1, MC3R, YEATS2, TUT4, SLC25A30, RNPEPL1, PRKRA, PLCB2, ADPRM, TTC17, SLC22A13, WSB1, NLRP1, ITPRIPL1, APOBEC4, NT5C2, FAM219B, KIF22, BARD1, THEM6, UBASH3B, MAPKBP1, CENPE,
LINC00347, TDP1, RFC2, GMPR2, HIC2, SAP25, OR5J2, RPIA, MYO9B, RPL30, ATAT1, RNPC3, TASL, ZNF706, MTHFSD, SUN2, ATAD1, WDR33, RUFY3, STRIP1, DALRD3, ZNF345, MCM2, RLF, UVSSA,
ADARB2-AS1, INPP5B, HAR1A, POLQ, ZNF24, LINC00112, GRK3, RMDN1, SIGLEC1, WAS, RCHY1, USP34, DCUN1D4, CCNO, P2RY12, PAG1, NKG7, OTUD3, YPEL2, CFAP410, FANCM, LRRFIP1, SELP, SERPINB11, ADA,
TAP2, TCL1A, NEK3, HEATR5B, ABRAXAS2, GJA3, ORC6, PPIE, LRRC34, GGA3, METAP1, PP12719, OBI1, AKIP1, LOC643733, CLEC4F, RPS14, GPR82, BPESC1, SRSF11, HLA-J, OR11A1, COX19, RBM39, STX8,
PFKM, LOC440117, BRAP, POLR1H, ZC3H12B

Low expression (431):
SEC61B, DYNLL1, SLC30A9, COQ4, NCOA6, GOLM2, KIF3B, FAM120AOS, ZNF189, DOLK, PHOSPHO2, YWHAB, LAMTOR1, GXYLT1, NME7, SIRAL1, ATP6V0D1, TM2D2, PSMB7, DNAJC30, CPT2, NDUFA8, SLC25A13, INTS5, ABHD10,
ZBTB43, ATOX1, ATP6V0A1, BLZF1, RIPK1, IFT43, SEPTIN8, ZDHHC16, POP4, CHTF8, ALMS1, NDFIP1, WDR73, AACS, HNRNPLL, CASD1, ATP6V1G1, SLC2A8, CHPF2, TTPAL, ALG2, YAE1, BRD3OS, RPS6KC1, DYNC2I2,
TTC1, PIP4K2A, SLC38A6, WDR11, MMADHC, ANKRD12, PIGV, TRUB2, BORCS8, ATPAF1, HCG18, ZNF562, FAHD1, METTL23, TOR1A, CSTPP1, IFNAR1, CTBP1-DT, CYREN, HARBI1, ZNF280D, MIR3682, GNPDA1, PHF23, ZNF180,
AP3D1, MAPKAP1, DHX57, FAM50A, BAG3, TMEM223, ZDHHC24, MTA3, NPTN, PIGH, MTG1, RAD51C, ATG101, LOC642852, CCDC91, PSMD1, LOC146513, SLC71A2, MORN2, SENP8, FKRP, PIP4K2C, TMEM168, MSANTD2, HSPA5,
NAPEPLD, EHD4, AOPEP, C7orf25, NQO2, PSMD2, CNPY2, CENPB, PTRH1, GPN2, MRPL47, SLC19A2, TSPAN17, VAPB, SWI5, MGAT2, MINPP1, RIPPLY2, ARPC1A, DPM2, ODF2L, SMUG1, TMEM64, RYK, SSBP1,
TMBIM4, CPEB4, TMEM185A, BTG3, SLC25A51, ZNF75D, TFRC, SUMF1, HINT2, TOR1B, EIF6, EID2, SNF8, ELOA, COMMD1, MRPL50, MESD, ACP2, RFX1, CCNYL1, CSK, ZNF514, SLC35F6, MRPL41, KLC2,
C1GALT1C1, RWDD2B, DTD1, C6orf47, TM9SF1, DNAAF10, PNMA1, SLC35E1, IFT80, CTSA, ENTPD7, ACTR10, SLC31A1, AAR2, WDR35, PURB, CHPF, SYS1, SPR, MFSD1, B9D1, SEC22B, SLC35B2, TIMMDC1, SLC61A1,
ALG14, PTMS, ZBED8L, FKTN, SLC9D1, PTPN1, ATP6V0C, LRRC8A, TBCK, AGGF1, HSPA4L, MPHOSPH8, TFDP2, ZNF19, POLR3B, ATF7IP, ECE1, DSTN, TRIM32, CYB5D2, ZC3HC1, IL1RAPL1, DPM1, VPS54, SLC31A2,
EXTL2, MYL6, DAG1, MSRB1, TRAPPC4, PSMD5, TSLIG1, TEX261, TXN, UQCRQ, CHMP6, PEX10, GET3, MIMS2, MRS2, STXBP5L, NDUFB2, RGS2, AP5M1, COQ3, RRP36, ZC3H4, MSANTD3, ZNF697, NMNAT1,
VAC14, CENPBD1P, CYBC1, TRIM58, GALNS, RBM45, TASP1, LANCL2, ATP1B1, IFT54, GON7, SEC61G, GOLGB1, TMEM115, GK5, DAGLA, TDRD7, ATMIN, CLPTM1, TIMM23, TRMO, C22orf46P, PDCD6, FADD, TUBB2A,
PINK1, VEGFA, ORMDL2, PCBD1, APLP2, ATPSCKMT, UAP1L1, LCLAT1, MICAL2, PPP2CB, NAGK, C11ORF48, FANCC, NCOA5, GNA12, ANKRD9, MFSD6, ST7, MRPS22, STOML1, LZTFL1, STXBP5, BCDIN3D, SLC25A16, KLHL36,
NAGPA, ZNF32, PDCD10, TSPYL4, RRAGA, ARMC7, PIGW, MREG, ASB6, HNRNPK, NICOL1, CETN2, IFT70B, DNAJB12, UNG, INIP, JOSD1, PPP1R10, HCN3, CUL1, SGMS1, ST20-AS1, COA3, CBY1, DPCD,
ZDHHC21, MAEA, DCTN6, RTN4, CCKBR, MYO1C, LRPAP1, RAB4A, POR, ASPH, C17orf100, BLVRA, ZMPSTE24, USP2, MTMR6, TM9SF2, TPM1, PTPN4, EPN2, TUFT1, ANXA5, SETMAR, COPRS, VPS45, TFCP2,
TMEM50A, FBXO25, ZNF283, OPA3, LOC643072, SLC25A44, ZC2HC1A, SPNS1, CREM, SUPT7L, COQ2, LGALSL, FUCA2, POLR3H, H2BC12, ZBTB38, WDR5B, ZNF557, TUBG2, SPATA2L, PDLIM5, SANBR, SCRN3, EIF5, WDFY3,
ATP6V1D, NUDT14, THAP10, WDR70, VPS37C, RAD23B, SLC35B1, ABR, PIR, NMRK1, TJP1, ALS2, TMEM128, FBXO44, TMEM17, LCMT2, MED7, ATXN1L, FAM222B, ZNF252P, TAS2R10, IGHV3-72, RPTOR, ATP6V0E1, SLC66A1,
ZDHHC12, PECR, FANCL, C1orf216, AHI1, RIPPLY3, YIPF5, SLC34A2, GSKIP, BCL7C, AIMP2, XPNPEP1, ZNF511, JUND, TMEM255B, EMD, TXNDC9, SLC10A3, TSEN34, C6orf120, TBC1D12, EXT1, ITPRIPL2, POLR2L, PPP3CA,
TRAPPC12, PLPP1, CALR, DCAF6, UBR3, SNX24, FASTK, VPS16, SEMA4B, ELMOD2, FAM217B, SEMA6A, PLEKHA5, ENOX2, PBDC1, PRXL2C, ACSL3, MPHOSPH6, PGK1, RBM15B, CCDC68, LOC100505851, ZNF596, GOLM1, MEGF9,
TPMT, FBXL17, MED11, TRIP4, BRCC3, CFAP47
